negative regulation of cation channel activity
Homo sapiens, Harmonizome dataset GO Biological Process Annotations 2023

Any process that stops, prevents or reduces the frequency, rate or extent of cation channel activity. (Gene Ontology, GO_2001258)

Link: http://amigo.geneontology.org/amigo/term/GO_2001258
Set type: biological process
Association: gene-biological process associations from curated gene annotations
Measurement: association by literature curation

Genes (29):
CALM1 CALM2 CALM3 CASQ2 CBARP CLIC2 CRHR1 DRD4 EPO FKBP1A FKBP1B FMR1 GNB5 GPR35 GRP GSTM2 GSTO1 KCNAB1 KCNE3 MMP9 PKD2 PPP3CA PPP3CB PPP3CC PPP3R1
PPP3R2 SRI TRDN UBQLN1
